Organism: Homo sapiens
Source: Orphanet rare diseases and associated genes

Associated genes (2):
- TP63 (tumor protein p63): major susceptibility factor, PMID:23284286
- ISL1 (ISL LIM homeobox 1): major susceptibility factor, PMID:25763902

Disease: Classic bladder exstrophy
A subtype of exstrophy-epispadias complex (EEC) characterized by an open bladder plate, epispadias and an anterior defect of the pelvis, pelvic floor and the abdominal wall.
Identifier: ORPHA:93930
Parent terms: is a Exstrophy-epispadias complex
